# NEK1

Organism: Homo sapiens
Source: Harmonizome dataset KEA Substrates of Kinases
Set type: kinase
Association: substrate-kinase associations from low-throughput or high-throughput phosphoproteomics data
Measurement: association by data aggregation

NIMA-related kinase 1. The protein encoded by this gene is a serine/threonine kinase involved in cell cycle regulation. The encoded protein is found in a centrosomal complex with FEZ1, a neuronal protein that plays a role in axonal development. Defects in this gene are a cause of polycystic kidney disease (PKD). Several transcript variants encoding different isoforms have been found for this gene. [provided by RefSeq, Dec 2010] (NCBI Entrez Gene Database, 4750)

Genes (3):
- WWTR1 (WW domain containing transcription regulator 1)
- NDC80 (NDC80 kinetochore complex component)
- VDAC1 (voltage dependent anion channel 1)

Link: http://www.ncbi.nlm.nih.gov/gene/4750
